Set: PPP2CA
Species: Homo sapiens
Database: Enrichr library Phosphatase Substrates from DEPOD
Set type: substrates of a phosphatase
Resource: http://www.koehn.embl.de/depod/

Genes (88):
- CHUK (component of inhibitor of nuclear factor kappa B kinase complex)
- CDK5R1 (cyclin dependent kinase 5 regulatory subunit 1)
- RHO (rhodopsin)
- MYC (MYC proto-oncogene, bHLH transcription factor)
- TRAF2 (TNF receptor associated factor 2)
- PRKCB (protein kinase C beta)
- HDAC7 (histone deacetylase 7)
- PAK1 (p21 (RAC1) activated kinase 1)
- CHEK1 (checkpoint kinase 1)
- SNCA (synuclein alpha)
- GOLGA2 (golgin A2)
- PRKACA (protein kinase cAMP-activated catalytic subunit alpha)
- KRT8 (keratin 8)
- PRKCI (protein kinase C iota)
- MAPKAPK2 (MAPK activated protein kinase 2)
- TUBB (tubulin beta class I)
- CDK1 (cyclin dependent kinase 1)
- RELA (RELA proto-oncogene, NF-kB subunit)
- IKBKB (inhibitor of nuclear factor kappa B kinase subunit beta)
- PRKG1 (protein kinase cGMP-dependent 1)
- STK3 (serine/threonine kinase 3)
- CASP3 (caspase 3)
- SRC (SRC proto-oncogene, non-receptor tyrosine kinase)
- CAD (carbamoyl-phosphate synthetase 2, aspartate transcarbamylase, and dihydroorotase)
- GAD1 (glutamate decarboxylase 1)
- RIPK4 (receptor interacting serine/threonine kinase 4)
- MAPT (microtubule associated protein tau)
- HSPB1 (heat shock protein family B (small) member 1)
- MAP3K7 (mitogen-activated protein kinase kinase kinase 7)
- SMAD1 (SMAD family member 1)
- PLK1 (polo like kinase 1)
- TP53 (tumor protein p53)
- ATM (ATM serine/threonine kinase)
- PPP1R8 (protein phosphatase 1 regulatory subunit 8)
- BAD (BCL2 associated agonist of cell death)
- IL33 (interleukin 33)
- CAMK2B (calcium/calmodulin dependent protein kinase II beta)
- MAPK14 (mitogen-activated protein kinase 14)
- ITGB1 (integrin subunit beta 1)
- BCL2 (BCL2 apoptosis regulator)
- CDK2 (cyclin dependent kinase 2)
- VASP (vasodilator stimulated phosphoprotein)
- PRKCA (protein kinase C alpha)
- H3C1 (H3 clustered histone 1)
- PXN (paxillin)
- MAP2K4 (mitogen-activated protein kinase kinase 4)
- PPP1R1B (protein phosphatase 1 regulatory inhibitor subunit 1B)
- CSNK1E (casein kinase 1 epsilon)
- IL6ST (interleukin 6 cytokine family signal transducer)
- ELF1 (E74 like ETS transcription factor 1)
- MAPK1 (mitogen-activated protein kinase 1)
- SMAD3 (SMAD family member 3)
- CREB1 (cAMP responsive element binding protein 1)
- RBL1 (RB transcriptional corepressor like 1)
- H2AX (H2A.X variant histone)
- CHEK2 (checkpoint kinase 2)
- AKT1 (AKT serine/threonine kinase 1)
- EEF2 (eukaryotic translation elongation factor 2)
- BCAR1 (BCAR1 scaffold protein, Cas family member)
- RAF1 (Raf-1 proto-oncogene, serine/threonine kinase)
- BMPR2 (bone morphogenetic protein receptor type 2)
- PACS1 (phosphofurin acidic cluster sorting protein 1)
- PRKAA1 (protein kinase AMP-activated catalytic subunit alpha 1)
- CAMK2G (calcium/calmodulin dependent protein kinase II gamma)
- STK4 (serine/threonine kinase 4)
- RACGAP1 (Rac GTPase activating protein 1)
- AXIN1 (axin 1)
- GAD2 (glutamate decarboxylase 2)
- MDM2 (MDM2 proto-oncogene)
- SMO (smoothened, frizzled class receptor)
- PNCK (pregnancy up-regulated nonubiquitous CaM kinase)
- MAP2K1 (mitogen-activated protein kinase kinase 1)
- CRYAA (crystallin alpha A)
- BAX (BCL2 associated X, apoptosis regulator)
- MBP (myelin basic protein)
- AKT3 (AKT serine/threonine kinase 3)
- CAMK2A (calcium/calmodulin dependent protein kinase II alpha)
- CDK9 (cyclin dependent kinase 9)
- RPS6KB1 (ribosomal protein S6 kinase B1)
- CAMK4 (calcium/calmodulin dependent protein kinase IV)
- CARD11 (caspase recruitment domain family member 11)
- CAMK1 (calcium/calmodulin dependent protein kinase I)
- SPHK1 (sphingosine kinase 1)
- MAPK8 (mitogen-activated protein kinase 8)
- RPS6KA3 (ribosomal protein S6 kinase A3)
- PPP2R5A (protein phosphatase 2 regulatory subunit B'alpha)
- VIM (vimentin)
- PKD1 (polycystin 1, transient receptor potential channel interacting)
